# hsa-miR-1245b-5p

Organism: Homo sapiens
Source: Harmonizome dataset TargetScan Predicted Conserved microRNA Targets
Set type: microRNA
Association: target gene-microRNA associations predicted using conserved miRNA seed sequences
Measurement: association by computational motif search

Genes (198):
ZEB2, DENND11, ZBTB20, PMP2, RBM27, MON1B, HOXA9, BCLAF3, ASIC1, NTNG1, MICU2, AIP, THAP4, PHF19, ZNF260, VASN, POLR1C, TAF9B, DENND6A, COL4A1, MCMBP, ABHD17B, ARHGAP35, DNAJC5B, PIP5K1B,
KAT7, GMCL1, KLHDC10, DCUN1D5, PKN1, AGFG1, PRKAA1, CASK, BHLHE40, USP15, CASC3, RGS3, SNRPB2, SPOPL, PPFIA1, NCOA1, ZNF770, PPP3CA, BZW1, NUP58, ZNF236, ZG16, SYNM, ZNF417, RCSD1,
ZNF205, INSYN2A, DHX40, RBM20, ADRA2A, AMN1, TGFB2, SPAST, DDRGK1, PBXIP1, NTRK2, SOX9, GID4, TPP2, ZDHHC23, NSD2, TRAF3, EEIG2, CC2D1B, BAMBI, TFRC, RBBP5, INTS6, DYNLT3, SIK1,
NDFIP1, BCL11A, MAPK14, SELENOT, NAA40, TAFA2, STAG1, CDV3, NEO1, PDE7B, TRAPPC8, SYT7, ILDR2, PIAS3, BICRA, FNDC5, GALNT4, POC1B-GALNT4, MGST2, DSEL, NPTX2, ERP44, CLASP1, STXBP4, PMEPA1,
TMOD2, TENM2, PTER, ENAH, SIGMAR1, PRDM15, GJC1, PAQR7, CCDC85C, SEMA4F, OTUD4, YRDC, NPNT, NAMPT, SAMD4B, THRAP3, FLT3, KALRN, SEMA5A, SOX11, CDHR3, ZC3H10, SH2B3, THAP2, CDC25B,
SMAD4, DIXDC1, DCAF8, MBD6, ATF7, GJB1, ATG16L2, TNPO2, PCYT1B, PICK1, CDC42BPA, PPP1R16B, ANKRD52, ARID4B, ACVR1B, PTPRE, ARFGEF2, FAM222A, EML1, C16orf90, HAP1, ICMT, MED13L, EBF3, DUSP9,
TIMP2, NLK, FGF1, LSMEM2, UBE3B, SAMD4A, CBX5, IFT70A, SIDT2, ZNF275, CRTC3, CBL, ALG2, GRIN1, REST, VAPA, FRMD4A, SYP, SGTB, UBN2, TRIM46, SYT14, NT5DC3, DNAJB2, NCS1,
USP13, PAX6, POU2AF1, SLC22A23, UBE2Q1, AAK1, PLCB3, ELAVL3, TMED5, CSRNP3, NEXMIF, MTHFR, PRKCE, ERGIC1, TMEM245, FBXO41, NECTIN1, KPNA6, CLCN5, LEPROTL1, ZDHHC9, HDAC4, GCNT1

Link: http://www.targetscan.org/cgi-bin/targetscan/vert_70/targetscan.cgi?mirg=hsa-miR-1245b-5p
